Organism: Homo sapiens
Source: Harmonizome dataset HMDB Metabolites of Enzymes
Set type: metabolite
Association: protein-metabolite associations by manual literature curation
Measurement: association by literature curation

Genes (34):
P4HB, MOGAT3, APOA1, LIPF, MGLL, MOGAT1, CD36, PNPLA4, CETP, APOC3, PNLIP, PNLIPRP2, PLB1, MTTP, DGAT1, APOE, SLC27A1, CEL, MOGAT2, LIPC, CPT2, APOA4, APOA5, LPL, DGAT2,
CES1, LIPE, LIPG, APOB, CPT1A, LIPA, PNPLA3, PNLIPRP1, CPT1B

Gene set: TG(18:1(11Z)/22:1(13Z)/20:3(5Z,8Z,11Z))
Link: http://www.hmdb.ca/metabolites/HMDB49348
